Organism: Mus musculus
Source: Alliance of Genome Resources disease annotations
Evidence codes: IEA electronic annotation; TAS traceable author statement

Associated genes (1):
- Hhat (hedgehog acyltransferase): implicated, TAS (Hhat<Tg(TFAP2A-cre)1Will>) PMID:24784881 | implicated via orthology, IEA based on HHAT (Hsa)

Disease: chondrodysplasia-pseudohermaphroditism syndrome
A syndrome characterized by the clinical features of 46,XY complete gonadal dysgenesis in association with severe dwarfism with generalized chondrodysplasia.
Identifier: DOID:0060644
Synonyms: chondrodysplasia-disorder of sex development syndrome; chondrodysplasia pseudohermaphrodism syndrome; HHAT-RELATED CONDITION; Nivelon-Nivelon-Mabille syndrome; NNMS; pseudohermaphrodism and chondrodysplasia
Parent terms: is a syndrome; is a osteochondrodysplasia; is a 46, XY Disorders of Sex Development
